microRNA set: mesenchymal cell development (GO:0014031)
Species: Mus musculus
Database: miEAA, GO Annotations indirect mature

microRNAs (42):
- mmu-miR-466k
- mmu-miR-195a-5p
- mmu-miR-298-5p
- mmu-miR-497a-5p
- mmu-miR-1199-5p
- mmu-miR-146a-3p
- mmu-miR-709
- mmu-miR-329-3p
- mmu-miR-362-3p
- mmu-miR-34c-5p
- mmu-miR-34a-3p
- mmu-miR-146a-5p
- mmu-miR-1195
- mmu-miR-139-5p
- mmu-miR-181a-5p
- mmu-miR-15a-5p
- mmu-miR-466e-5p
- mmu-miR-204-5p
- mmu-miR-3105-3p
- mmu-miR-146b-5p
- mmu-miR-335-3p
- mmu-miR-1187
- mmu-miR-210-3p
- mmu-miR-451a
- mmu-miR-466f-3p
- mmu-miR-503-5p
- mmu-miR-3098-3p
- mmu-miR-466i-3p
- mmu-miR-466a-5p
- mmu-miR-1904
- mmu-miR-466d-5p
- mmu-miR-466p-5p
- mmu-miR-34a-5p
- mmu-miR-380-3p
- mmu-miR-466i-5p
- mmu-miR-5135
- mmu-miR-466l-5p
- mmu-miR-340-5p
- mmu-miR-16-5p
- mmu-miR-449a-5p
- mmu-miR-429-3p
- mmu-miR-3089-5p
